# Membranous nephropathy

Organism: Homo sapiens
Source: Human Phenotype Ontology gene annotations

A type of glomerulonephropathy characterized by thickening of the basement membrane and deposition of immune complexes in the subepithelial space.

Genes with this phenotype in their diseases (4):
- FOXP3 (forkhead box P3): Immune dysregulation-polyendocrinopathy-enteropathy-X-linked syndrome (ORPHA:37042, occasional)
- JAK1 (Janus kinase 1): autoinflammation, immune dysregulation, and eosinophilia (OMIM:618999, 1/1)
- PRKCD (protein kinase C delta): autoimmune lymphoproliferative syndrome, type III caused by mutation in PRKCD (OMIM:615559, 1/1)
- SLC7A7 (solute carrier family 7 member 7): Lysinuric protein intolerance (ORPHA:470, occasional)

Identifier: HP:0012578
Synonyms: Membranous glomerulonephritis
Parent terms: is a Glomerulonephritis
